NUBP1 (Homo sapiens): relations recorded in curated interaction databases

NUBP1 interacts with ADD1 (BioGRID) [PMID 35831314]; ADNP (BioGRID) [PMID 33961781]; AGAP1 (BioGRID) [PMID 33961781]; AIMP1 (BioGRID) [PMID 26344197]; API5 (BioGRID) [PMID 22863883]; ARIH2 (BioGRID) [PMID 22863883]; ASMTL (BioGRID) [PMID 35831314]; ATP7A (BioGRID) [PMID 33961781]; CCDC88A (BioGRID) [PMID 33961781]; CCNF (BioGRID) [PMID 36114006]; CIAPIN1 (BioGRID) [PMID 33961781]; CUL3 (BioGRID) [PMID 35563538]; DCTPP1 (BioGRID) [PMID 22863883]; DFFB (BioGRID) [PMID 22939629]; DPYSL2 (BioGRID) [PMID 33961781]; DYNC1LI1 (BioGRID) [PMID 28718761]; DYNC1LI2 (BioGRID) [PMID 28718761]; EGLN3 (BioGRID) [PMID 26972000]; EHD1 (BioGRID) [PMID 22863883]; ENDOG (BioGRID) [PMID 33961781]; FKBP9 (BioGRID) [PMID 22863883]; FNBP1L (BioGRID) [PMID 33961781]; GNPDA1 (BioGRID) [PMID 22863883]; HEXA (BioGRID) [PMID 35831314]; HK2 (BioGRID) [PMID 22863883].
NUBP1 interacts with HOOK3 (BioGRID) [PMID 33961781]; MAX (BIND) [PMID 12808131]; MYC (BIND) [PMID 12808131]; NDN (BioGRID/HPRD) [PMID 10915798]; NOL3 (BioGRID) [PMID 22863883]; NSUN2 (BioGRID) [PMID 35831314]; NUBP2 (IntAct/BioGRID) [PMID 18573874, 22863883, 33961781]; PDLIM1 (BioGRID) [PMID 22863883]; PIH1D1 (BioGRID) [PMID 28515276]; PLEKHA4 (BioGRID) [PMID 31091453]; QPCT (IntAct/BioGRID) [PMID 26186194, 28514442, 33961781]; RB1CC1 (BioGRID) [PMID 34226595]; RCCD1 (BioGRID) [PMID 22939629]; RNF41 (BioGRID) [PMID 33961781]; RREB1 (BioGRID) [PMID 33961781]; SPRY2 (IntAct/BioGRID) [PMID 21900206]; STK39 (BioGRID) [PMID 22863883]; SYAP1 (BioGRID) [PMID 33961781]; TAF1 (BIND) [PMID 12808131]; TENM1 (BioGRID) [PMID 25648896]; TRIM4 (BioGRID) [PMID 33961781]; TRIM67 (BioGRID) [PMID 36215168]; UBQLN1 (BioGRID) [PMID 22863883]; XPNPEP1 (BioGRID) [PMID 22863883]; YBEY (BioGRID) [PMID 33961781].
NUBP1 interacts with ZBTB10 (BioGRID) [PMID 33961781]; ZBTB21 (BioGRID) [PMID 33961781]; ZBTB9 (BioGRID) [PMID 33961781]; ZNF146 (BioGRID) [PMID 33961781]; ZNF507 (BioGRID) [PMID 33961781]; ZNF618 (BioGRID) [PMID 33961781]; ZRANB1 (BioGRID) [PMID 35944360]; ZYX (BioGRID) [PMID 33961781].
NUBP1 is affected by tetra-mu3-sulfido-tetrairon (IntAct) [PMID 14681455, 18573874].
NUBP1 is in a complex with NUBP2 (IntAct) [PMID 14681455, 18573874].